microRNA set: GO0005901 caveola
Species: Mus musculus
Database: miEAA, miRWalk GO mature

microRNAs (41):
- mmu-let-7b-5p
- mmu-miR-101a-3p
- mmu-miR-103-3p
- mmu-miR-106b-5p
- mmu-miR-107-3p
- mmu-miR-122-5p
- mmu-miR-124-3p
- mmu-miR-133a-3p
- mmu-miR-136-5p
- mmu-miR-145a-5p
- mmu-miR-15a-5p
- mmu-miR-17-5p
- mmu-miR-181a-5p
- mmu-miR-190a-5p
- mmu-miR-199a-3p
- mmu-miR-19b-3p
- mmu-miR-1a-3p
- mmu-miR-205-5p
- mmu-miR-20a-5p
- mmu-miR-21a-5p
- mmu-miR-223-3p
- mmu-miR-24-3p
- mmu-miR-26a-5p
- mmu-miR-297a-5p
- mmu-miR-29a-3p
- mmu-miR-29b-3p
- mmu-miR-29c-3p
- mmu-miR-301b-3p
- mmu-miR-30e-5p
- mmu-miR-324-3p
- mmu-miR-340-5p
- mmu-miR-34b-5p
- mmu-miR-362-5p
- mmu-miR-370-3p
- mmu-miR-375-3p
- mmu-miR-425-5p
- mmu-miR-541-5p
- mmu-miR-758-3p
- mmu-miR-7b-5p
- mmu-miR-9-5p
- mmu-miR-93-5p
